Transcription factor: ZNF579 (zinc finger protein 579)
Species: Homo sapiens
Database: ChEA3 tissue library, pancreas
Content: genes co-expressed with the factor in samples of this tissue

Co-expressed genes (300):
BICRA, ZNF444, ZNF865, MED25, SCAF1, PRR12, ZNF316, ZNF205, LMTK3, KMT2B, KMT5C, RABL6, CEP131, REXO1, SIGIRR, SCRIB, DHX34, SLC75A1, ERF, PRKD2, NELFA, MTA1, RFX1, FBRSL1, LZTS2,
TMUB1, SIX5, DDX51, CAPN10, UBALD1, BRAT1, MAP3K11, SNAPC4, IRF3, CLASRP, INPP5E, PROSER3, PIGQ, SHARPIN, PNKP, TBC1D10B, ZGPAT, OGFR, PLEKHH3, WDR24, EPN1, SF3A2, DVL1, MIER2, FAAP100,
AGAP3, TMEM86B, HSF1, ANAPC2, HGS, MAP2K7, DUS1L, PIDD1, ARHGAP39, DGKQ, PPP1R16A, FBXL19, CAPN15, ENKD1, CSNK1G2, ARHGAP33, GET4, FBRS, LIME1, MNT, CCDC9, TBC1D17, SELENOO, C1orf159, NFKB2,
INF2, PTOV1, RAB40C, CTBP1, GLI4, ANKRD11, ZBTB7A, ADAT3, TRIM11, CIC, RFNG, RABEP2, STRN4, TELO2, E4F1, POLRMT, PHRF1, SAMD1, INTS11, PGAP6, FBXO46, SIRT6, PPP1R12C, DMWD, INO80B,
SCAMP4, NCOR2, RHOT2, AJM1, SAMD10, TRABD, GRK2, STK11, LRSAM1, BRF1, MBD3, ZNF784, SLC2A4RG, FIZ1, CIAO3, RNF126, BTBD2, MGRN1, FZR1, TMC4, DENND6B, IDUA, MARK2, FAM3A, TAFAZZIN,
RHBDF2, FLYWCH1, KLHL17, PWWP2B, ZMIZ2, BRD4, PACS2, ALDH16A1, FASTK, SIRT7, WDR90, LRFN4, AHDC1, ARHGEF16, RHPN1, OTUD5, IER5L, EME2, PPP6R1, GTF2IRD1, ZNF513, ZNF213, PRICKLE3, SPNS1, ZNF598,
LMF2, NAA60, PPP1R37, UCKL1, MAZ, HAGHL, ANO8, PKP3, TMEM259, EGLN2, ZNF707, HDAC10, SLC12A9, ZNF768, PRSS22, LRRC45, DENND4B, RP11-274B21.3, ATN1, CC2D1A, CCDC61, TRAPPC14, PRKRIP1, ZDHHC8, GIPC1,
CCDC120, PCED1A, DCAF15, INTS1, BCAR1, TCIRG1, SLC26A1, DOT1L, ULK1, CACNB3, DRD4, ZC3H3, ADCK5, ARRDC1, CLCN7, PLEKHN1, LRRC14, SBNO2, RNPEPL1, ZNF787, AC093838.4, CTDSP1, RP4-583P15.15, PTPN23, PNPLA2,
WASH3P, TMEM44, RNF31, ZNF219, BCL3, NDOR1, ARFGAP1, MIIP, EDC4, EML3, ABHD16B, TNK2, GATD1, RTEL1, CDK11B, MAP1S, ATXN2L, SHROOM1, PFKL, NAPRT, SPATA20, PLXNB2, SLX1A, CARD10, ZNF282,
KIFC2, ATG2A, BBC3, SYMPK, FBXL6, RAI1, VPS37B, LCAT, XAB2, TRAF2, STK25, LIPE, CHERP, MED15, PML, AKAP17A, NUP62, GRAMD1A, PICK1, RASSF7, TRMT2A, GFUS, DOCK6, TNRC18, NUMBL,
HES4, CDH24, TUT1, DVL3, ATP13A1, NOC4L, CNKSR1, SLC29A2, ZNF574, AP3D1, CDC42BPG, ZNF628, FAM193B, MROH1, SAP25, PARP10, ANKRD13D, GAK, MARCHF9, RDH13, MIB2, SHKBP1, PKD1P6, SBF1, ATAD3B,
TSEN54, ZFP41, APBA3, COQ8B, RPUSD1, MZF1, ZFTRAF1, TRMT61A, RTKN, LRRC56, ZNF653, PLXNB1, EVA1B, NR1H2, EPS8L2, EHMT1, PDLIM7, CBLC, AXIN1, WASHC1, GSDMD, INPPL1, ANKS3, VPS9D1, KLK14
